Compound: Cisatracurium besylate
Species: Homo sapiens
Database: DSigDB
Evidence: PubChem bioassay activity

Targets (1):
- CYP3A4 (cytochrome P450 family 3 subfamily A member 4): Potency 10.0 uM
